Organism: Danio rerio
Source: Gene Ontology annotations
Aspect: molecular function
Evidence codes: IEA electronic annotation

Genes annotated directly (1):
- pdzd8 (PDZ domain containing 8): enables, IEA

GO term: mitochondrion-endoplasmic reticulum membrane tether activity
The binding activity of a molecule that brings together a mitochondrial outer membrane and an ER membrane either via membrane lipid binding or by interacting with a mitochondrial outer membrane protein, to establish or maintain the localization of the mitochondrion.
Identifier: GO:0140474
Synonyms: endoplasmic reticulum-mitochondrion membrane adaptor activity; endoplasmic reticulum-mitochondrion membrane tether activity; ER-mitochondrion membrane adaptor activity; ER-mitochondrion membrane tether activity; mitochondrion-endoplasmic reticulum membrane adaptor activity; mitochondrion-ER membrane adaptor activity
Parent terms: is a endoplasmic reticulum-organelle membrane tether activity
